Organism: Homo sapiens
Source: miEAA, NPInter mature

microRNAs (14):
- hsa-miR-371a-3p
- hsa-miR-193b-3p
- hsa-miR-6504-3p
- hsa-miR-744-3p
- hsa-miR-27b-3p
- hsa-miR-149-3p
- hsa-miR-339-5p
- hsa-miR-342-3p
- hsa-miR-128-3p
- hsa-miR-3681-3p
- hsa-miR-125a-3p
- hsa-miR-27a-3p
- hsa-miR-216a-3p
- hsa-miR-3064-3p

microRNA set: TRMT2A
